# chylomicron

Organism: Homo sapiens
Source: Harmonizome dataset COMPARTMENTS Text-mining Protein Localization Evidence Scores
Set type: cellular component
Association: protein-cellular component associations from automated text-mining of biomedical literature
Measurement: association by text-mining

A large lipoprotein particle (diameter 75-1200 nm) composed of a central core of triglycerides and cholesterol surrounded by a protein-phospholipid coating. The proteins include one molecule of apolipoprotein B-48 and may include a variety of apolipoproteins, including APOAs, APOCs and APOE. Chylomicrons are found in blood or lymph and carry lipids from the intestines into other body tissues. (Gene Ontology, GO_0042627)

Genes (153):
LPL, APOB, APOE, MTTP, LPA, MYDGF, APOC2, APOC3, GPIHBP1, APOA4, LDLR, SAR1B, APOA1, INS, PNLIP, NPC1L1, LIPC, FABP2, LCAT, CETP, APOA2, ALB, APOA5, GIP, SCARB1,
ANGPTL4, COG2, ABCG8, ANGPTL3, CEL, LTF, ABCG5, DGAT1, TGFA, ABCA1, F7, PLTP, PYY, CD36, GCG, LIPG, CLPS, SCARB2, ARL8A, HMGCR, IRF6, PCSK9, GOT2, APOC1, APOBR,
ACSS2, SRR, SCARF1, VAMP7, TGM4, LMF1, RBP1, HMGA2, FASN, LIPE, ZNF664, CES1, SREBF1, ARFRP1, LEP, APOH, RBP2, USF1, TTPA, SDC2, FRMD5, GLP1R, VLDLR, MANF, SOAT1,
SLC27A4, COBLL1, LYPLAL1, DPP4, ELOVL5, PPARA, TSKU, SOAT2, ARL5A, TTR, SLC27A6, ALPI, RBP5, ARL1, SREBF2, CRP, DGAT2, HP, CSN1S1, HPR, ENPP7, GC, PON1, GOSR1, C3,
LSR, SEC23IP, NDST1, CALCOCO2, PPARG, BET1, NAALAD2, CYP7A1, C4BPA, PLG, HNF4A, C1GALT1, SEC24B, P4HB, PON3, JTB, SAA1, HS6ST1, TCHH, LRP2, HIBADH, F2, DHX40, PLAAT5, ERN2,
KLHL12, DLL1, TCF7L2, CCK, TRIM47, ABCB4, CYP27A1, ACLY, PCSK5, HTR3B, AMY2A, SDC1, SEC13, CLEC3B, LRAT, ELOVL2, GYS1, SLC27A5, F12, PXDN, WRAP73, GML, PRKCD, STAB1, TIAL1,
SPINK5, CCL2, CHL1
